Disease: primary autosomal recessive microcephaly 3
Species: Rattus norvegicus
Database: Rat Genome Database disease ontology annotations
Description: A primary autosomal recessive microcephaly that has material basis in homozygous or compound heterozygous mutation in the CDK5RAP2 gene on chromosome 9q33.
Identifier: DOID:0070286
Synonyms: CDK5RAP2-RELATED CONDITION; MCPH3
Parent terms: is a autosomal recessive primary microcephaly
Evidence codes: ISO sequence orthology

Genes annotated directly (1):
- Cdk5rap2 (CDK5 regulatory subunit associated protein 2): ISO from CTD; ISO from OMIM; ISO from ClinVar PMID:15793586; 2 more
